# DBP (D-box binding PAR bZIP transcription factor)

Organism: Homo sapiens
Source: ChEA3 tissue library, hematopoietic
Content: genes co-expressed with the factor in samples of this tissue

Co-expressed genes (300):
ADAMTS4 NUGGC KCTD19 DRAXIN ANKS4B MOGAT3 PDE4C SCN3B C6orf132 TACC2 PRELP GLB1L3 TRIM72 CA5A ZNF382 AC073065.3 FBXO27 CPT1C SLC29A4 HAMP GGT6 BCAS4 HAP1 TFAP4 CA6
RIMS2 TSPAN10 MOBP DACT3 RP11-382D8.5 SSTR2 CFAP74 CHST6 IDO2 SLC28A2 LGI1 A1CF PRR27 HMGB1P39 TLCD2 ADAM29 PLEKHA1 SLC1A6 PRSS27 NPFFR1 TCF23 SHISAL2A DNAL1 ZNF774 ZNF713
MAS1 CACNA1A RP1-34L19.1 FUT2 PLA2G4C ZNF483 SCRG1 FBLIM1 RGS9 GYG2P1 PCDHGA8 ZNF793 BEND2 RNF207 SAMD5 PIGR ITIH5 MARVELD3 PLPP2 BCL2L15 USHBP1 ZNF843 CYP2B6 CTRC SYNPO2L
TSLIG3C LRRC36 DOCK8-AS1 RSPH10B2 GHR HES2 ZNF716 MYH7B P2RX5-TAX1BP3 SLC36A3 PCDHB1 RSPH10B SULT2A1 RBM22P2 DMWD RP1-296G17.3 TMEM130 MDS2 KSR2 SH2D3A IQANK1 GTF2IRD1 MPLKIP TYRO3 ZNF554
SCIN BMPR1A AC016712.1 GTF2IRD2 MALL GALNT16 TRIM73 STAC2 SLC47A1 FITM2 A1BG VSTM4 PLXDC1 ZDHHC8BP CFAP251 SRGAP3 CTC-543D15.1 SLC51A CYP4F8 CHST5 KIR3DX1 EML1 FBXO48 ARHGEF4 LRRC74B
RPS3AP26 C2orf92 CCDC27 SLC7A14 TIPE1 RP11-809N15.3 DENND2A TRPV3 ATP6V0D2 RP11-484L7.1 ONECUT3 RPLP0P2 WTIP DMC1 MYO15A GALNT9 SLC52A1 STMND1 SNX29P2 DSG3 PRKN MANSC1 CAMK2B RERG CATSPERG
ACOXL ALDH1L1 DDX25 ZNF969P CFAP221 LASP1NB PCDHA5 NOTCH4 CASP14 RP11-354K4.1 PGBD5 CEP126 OPA3 SLC35D4 LRTOMT OPRD1 ASGR1 CCDC198 PLA2G4E LCTL FFAR4 GJC1 ZNF674 WDR31 FRMPD1
RBFOX3 GSTT4 ARPIN KLC3 PRR19 TRIM16L C5AR2 HERC2P8 KCNJ6 CHDH TMEM134 FAM3A SLC24A2 CYB5A PTGR2 ZIM3 RHPN2 TTC16 MCMDC2 ANKS1B SLC16A10 RFTN2 CA14 GREB1 C3orf70
SVOP CYP3A43 LEP ODAPH MRPS17P1 COL27A1 AC009967.3 PDP2 AGBL4 AC004953.1 GU182354.3 CTC-281F24.3 RSPH3 IGHVII-62-1 RP11-17E15.1 RP11-529J17.5 AC005042.1 AC006499.9 AC007322.5 AC008622.1 AC008641.1 AC011380.1 AC012363.1 AC016734.1 AC018902.1
AC022210.1 AC026449.1 AC055866.1 AC069499.1 AC073130.2 AC091304.1 AC098784.1 AC104581.1 AC105009.1 AC126407.1 AL049872.1 AL138751.1 AL158839.1 AL356135.1 AP001888.1 CR759815.1 CR847794.1 CT476828.15 CT476828.7 CT476828.8 CTD-2031P19.4 GU182354.5 GU182358.3 HCG19P IGHD1-1
IGHD1-14 IGHD1-20 IGHD1-26 IGHD1-7 IGHD1OR15-1A IGHD1OR15-1B IGHD2-21 IGHD4-11 IGHD4-17 IGHD4-23 IGHD4-4 IGHD4OR15-4A IGHD4OR15-4B IGHD5-12 IGHD5-18 IGHD5-24 IGHD5-5 IGHD5OR15-5A IGHD5OR15-5B IGHD6-13 IGHD6-19 IGHD6-25 IGHD6-6 IGHD7-27 IGHV1OR16-2
IGHVIII-22-2 KRT18P53 NMTRS-TGA3-1 RP1-66C13.2 RP11-145M9.2 RP11-157B13.10 RP11-23E10.5 RP11-324E6.8 RP11-395E19.5 RP11-432M8.4 RP11-435I10.6 RP11-467N20.8 RP11-552E4.4 RP6-166C19.17 RP6-166C19.18 RP6-166C19.20 RP6-166C19.23 RPL41P5 TRBD1 TRDD1 TRDD2 TRDD3 TSPY16P USP9YP22 USP9YP24
